Disease: Peutz-Jeghers syndrome
Species: Drosophila melanogaster
Database: Alliance of Genome Resources disease annotations
Description: An intestinal disease characterized by melanocytic macules of the lips, buccal mucosa, and digits; multiple gastrointestinal hamartomatous polyps; and an increased risk of various neoplasms that has material basis in heterozygous mutation in the serine/threonine kinase STK11 gene on chromosome 19p13.
Identifier: DOID:3852
Synonyms: periorificial lentiginosis syndrome; Peutz Jegher's syndrome; Peutz Jeghers polyp; Peutz Jeghers Polyposis; Peutz-Jegher syndrome; PJS
Parent terms: is a intestinal disease; is a Cronkhite-Canada syndrome; is a Lentigo; is a Hereditary Neoplastic Syndromes
Evidence codes: IEA electronic annotation

Associated genes (1):
- Lkb1 (Lkb1 kinase): implicated via orthology, IEA based on STK11 (Hsa), Stk11 (Mmu), par-4 (Cel)
